microRNA set: Highly expressed in Sertoli cell
Species: Rattus norvegicus
Database: miEAA, Cellular miRNAome Highly expressed mature

microRNAs (10):
rno-miR-21-5p, rno-miR-10b-5p, rno-miR-125b-5p, rno-miR-100-5p, rno-miR-22-3p, rno-miR-143-3p, rno-let-7c-5p, rno-miR-27a-3p, rno-miR-127-3p, rno-let-7f-5p
